# Cxcl5

Organism: Mus musculus
Source: miEAA, miRTarBase mature

microRNAs (13):
mmu-miR-669m-3p mmu-miR-466i-3p mmu-miR-466e-3p mmu-miR-467f mmu-miR-329-3p mmu-miR-466n-3p mmu-miR-467g mmu-miR-466f-3p mmu-miR-362-3p mmu-miR-297b-3p mmu-miR-466d-3p mmu-miR-669f-3p mmu-miR-466a-3p
